Organism: Homo sapiens
Source: Harmonizome dataset GO Cellular Component Annotations 2015
Set type: cellular component

Genes (9):
APP, CROCC, KIF5B, KLC1, KLC2, KLC3, PSEN1, PSEN2, RAB28

Set: ciliary rootlet
A cytoskeleton-like structure, originating from the basal body at the proximal end of a cilium, and extending proximally toward the cell nucleus. Rootlets are typically 80-100 nm in diameter and contain cross striae distributed at regular intervals of approximately 55-70 nm. (Gene Ontology, GO_0035253)
Link: http://amigo.geneontology.org/amigo/term/GO:0035253
